competitive fitness: normal (part 3 of 4)
Candida albicans SC5314, Candida Genome Database phenotype annotations

The ability of a mutant strain to grow or survive under conditions of direct competition with wild type or other mutants.

Genes whose perturbation gives this phenotype, continued:
- CRL1: null, homozygous diploid, competitive growth, growth in BALB/c mouse host, R\I score is the median log2(R/I) value representing abundance of the mutant in recovered pool relat PMID:20543849
- CSA1: null, homozygous diploid, competitive growth, growth in BALB/c mouse host, R\I score is the median log2(R/I) value representing abundance of the mutant in recovered pool relat PMID:20543849
- CSA2 (Csa2p): null, homozygous diploid, competitive growth, growth in BALB/c mouse host, R\I score is the median log2(R/I) value representing abundance of the mutant in recovered pool relat PMID:20543849
- CSK1: null, homozygous diploid, competitive growth, growth in BALB/c mouse host, R\I score is the median log2(R/I) value representing abundance of the mutant in recovered pool relat PMID:20543849
- CST20: null, homozygous diploid, competitive growth, growth in BALB/c mouse host, R\I score is the median log2(R/I) value representing abundance of the mutant in recovered pool relat PMID:20543849
- CTA4: null, homozygous diploid, competitive growth, growth in BALB/c mouse host, R\I score is the median log2(R/I) value representing abundance of the mutant in recovered pool relat PMID:20543849
- CTA9: null, homozygous diploid, competitive growth, growth in BALB/c mouse host, R\I score is the median log2(R/I) value representing abundance of the mutant in recovered pool relat PMID:20543849
- CUP2 (Cup2p): null, homozygous diploid, competitive growth, growth in BALB/c mouse host, R\I score is the median log2(R/I) value representing abundance of the mutant in recovered pool relat PMID:20543849
- CUP9: null, homozygous diploid, competitive growth, growth in BALB/c mouse host, R\I score is the median log2(R/I) value representing abundance of the mutant in recovered pool relat PMID:20543849
- DAC1: null, homozygous diploid, competitive growth, growth in BALB/c mouse host, R\I score is the median log2(R/I) value representing abundance of the mutant in recovered pool relat PMID:20543849
- DAG7: null, homozygous diploid, competitive growth, growth in BALB/c mouse host, R\I score is the median log2(R/I) value representing abundance of the mutant in recovered pool relat PMID:20543849
- DCK1: null, homozygous diploid, competitive growth, growth in BALB/c mouse host, R\I score is the median log2(R/I) value representing abundance of the mutant in recovered pool relat PMID:20543849
- DCK2 (Dck2p): null, homozygous diploid, competitive growth, growth in BALB/c mouse host, R\I score is the median log2(R/I) value representing abundance of the mutant in recovered pool relat PMID:20543849
- DFG10: null, homozygous diploid, competitive growth, growth in BALB/c mouse host, R\I score is the median log2(R/I) value representing abundance of the mutant in recovered pool relat PMID:20543849
- DFG5: null, homozygous diploid, competitive growth, growth in BALB/c mouse host, R\I score is the median log2(R/I) value representing abundance of the mutant in recovered pool relat PMID:20543849
- DOT4: null, homozygous diploid, competitive growth, growth in BALB/c mouse host, R\I score is the median log2(R/I) value representing abundance of the mutant in recovered pool relat PMID:20543849
- DUR35: null, homozygous diploid, competitive growth, growth in BALB/c mouse host, R\I score is the median log2(R/I) value representing abundance of the mutant in recovered pool relat PMID:20543849
- EAP1: null, homozygous diploid, competitive growth, growth in BALB/c mouse host PMID:20543849; null, homozygous diploid, competitive growth, growth in BALB/c mouse host, R\I score is the median log2(R/I) value representing abundance of the mutant in recovered pool relat PMID:20543849
- ECE1: null, homozygous diploid, competitive growth, growth in BALB/c mouse host, R\I score is the median log2(R/I) value representing abundance of the mutant in recovered pool relat PMID:20543849
- ECM14: null, homozygous diploid, competitive growth, growth in BALB/c mouse host, R\I score is the median log2(R/I) value representing abundance of the mutant in recovered pool relat PMID:20543849
- ECM4: null, homozygous diploid, competitive growth, growth in BALB/c mouse host, R\I score is the median log2(R/I) value representing abundance of the mutant in recovered pool relat PMID:20543849
- ECM7: null, homozygous diploid, competitive growth, growth in BALB/c mouse host, R\I score is the median log2(R/I) value representing abundance of the mutant in recovered pool relat PMID:20543849
- EHD3: null, homozygous diploid, competitive growth, growth in BALB/c mouse host, R\I score is the median log2(R/I) value representing abundance of the mutant in recovered pool relat PMID:20543849
- EMC9: null, homozygous diploid, competitive growth, growth in BALB/c mouse host, R\I score is the median log2(R/I) value representing abundance of the mutant in recovered pool relat PMID:20543849
- EMP46 (Emp46p): null, homozygous diploid, competitive growth, growth in BALB/c mouse host, R\I score is the median log2(R/I) value representing abundance of the mutant in recovered pool relat PMID:20543849
- ENA21: null, homozygous diploid, competitive growth, growth in BALB/c mouse host, R\I score is the median log2(R/I) value representing abundance of the mutant in recovered pool relat PMID:20543849
- ENG1: null, homozygous diploid, competitive growth, growth in BALB/c mouse host, R\I score is the median log2(R/I) value representing abundance of the mutant in recovered pool relat PMID:20543849
- ERG5: null, homozygous diploid, competitive growth, growth in BALB/c mouse host, R\I score is the median log2(R/I) value representing abundance of the mutant in recovered pool relat PMID:20543849
- EVP1: null, homozygous diploid, competitive growth, growth in BALB/c mouse host, R\I score is the median log2(R/I) value representing abundance of the mutant in recovered pool relat PMID:20543849
- EXG2: null, homozygous diploid, competitive growth, growth in BALB/c mouse host, R\I score is the median log2(R/I) value representing abundance of the mutant in recovered pool relat PMID:20543849
- FAD2: null, homozygous diploid, competitive growth, growth in BALB/c mouse host, R\I score is the median log2(R/I) value representing abundance of the mutant in recovered pool relat PMID:20543849
- FAR1: null, homozygous diploid, competitive growth, growth in BALB/c mouse host, R\I score is the median log2(R/I) value representing abundance of the mutant in recovered pool relat PMID:20543849
- FAV3: null, homozygous diploid, competitive growth, growth in BALB/c mouse host, R\I score is the median log2(R/I) value representing abundance of the mutant in recovered pool relat PMID:20543849
- FCR1: null, homozygous diploid, competitive growth, growth in BALB/c mouse host, R\I score is the median log2(R/I) value representing abundance of the mutant in recovered pool relat PMID:20543849
- FCY2 (Fcy2p): null, homozygous diploid, competitive growth, growth in BALB/c mouse host, R\I score is the median log2(R/I) value representing abundance of the mutant in recovered pool relat PMID:20543849
- FET31: null, homozygous diploid, competitive growth, growth in BALB/c mouse host, R\I score is the median log2(R/I) value representing abundance of the mutant in recovered pool relat PMID:20543849
- FET99 (Fet99p): null, homozygous diploid, competitive growth, growth in BALB/c mouse host, R\I score is the median log2(R/I) value representing abundance of the mutant in recovered pool relat PMID:20543849
- FGR10: null, homozygous diploid, competitive growth, growth in BALB/c mouse host, R\I score is the median log2(R/I) value representing abundance of the mutant in recovered pool relat PMID:20543849
- FGR17: null, homozygous diploid, competitive growth, growth in BALB/c mouse host, R\I score is the median log2(R/I) value representing abundance of the mutant in recovered pool relat PMID:20543849
- FGR2: null, homozygous diploid, competitive growth, growth in BALB/c mouse host, R\I score is the median log2(R/I) value representing abundance of the mutant in recovered pool relat PMID:20543849
- FGR22: null, homozygous diploid, competitive growth, growth in BALB/c mouse host, R\I score is the median log2(R/I) value representing abundance of the mutant in recovered pool relat PMID:20543849
- FGR27: null, homozygous diploid, competitive growth, growth in BALB/c mouse host, R\I score is the median log2(R/I) value representing abundance of the mutant in recovered pool relat PMID:20543849
- FGR3: null, homozygous diploid, competitive growth, growth in BALB/c mouse host, R\I score is the median log2(R/I) value representing abundance of the mutant in recovered pool relat PMID:20543849
- FGR51: null, homozygous diploid, competitive growth, growth in BALB/c mouse host, R\I score is the median log2(R/I) value representing abundance of the mutant in recovered pool relat PMID:20543849
- FIG1: null, homozygous diploid, competitive growth, growth in BALB/c mouse host, R\I score is the median log2(R/I) value representing abundance of the mutant in recovered pool relat PMID:20543849
- FLO9: null, homozygous diploid, systematic mutation set, growth in BALB/c mouse host, R\I score is the median log2(R/I) value representing abundance of the mutant in recovered pool relat PMID:20543849
- FMO2: null, homozygous diploid, competitive growth, growth in BALB/c mouse host, R\I score is the median log2(R/I) value representing abundance of the mutant in recovered pool relat PMID:20543849
- FMP27: null, homozygous diploid, competitive growth, growth in BALB/c mouse host, R\I score is the median log2(R/I) value representing abundance of the mutant in recovered pool relat PMID:20543849
- FPG1: null, homozygous diploid, competitive growth, growth in BALB/c mouse host, R\I score is the median log2(R/I) value representing abundance of the mutant in recovered pool relat PMID:20543849
- FRE3: null, homozygous diploid, competitive growth, growth in BALB/c mouse host, R\I score is the median log2(R/I) value representing abundance of the mutant in recovered pool relat PMID:20543849
- FRP1: null, homozygous diploid, competitive growth, growth in BALB/c mouse host, R\I score is the median log2(R/I) value representing abundance of the mutant in recovered pool relat PMID:20543849
- FRP2: null, homozygous diploid, competitive growth, growth in BALB/c mouse host, R\I score is the median log2(R/I) value representing abundance of the mutant in recovered pool relat PMID:20543849
- GAL4: null, homozygous diploid, competitive growth, growth in BALB/c mouse host, R\I score is the median log2(R/I) value representing abundance of the mutant in recovered pool relat PMID:20543849
- GBU1: null, homozygous diploid, competitive growth, growth in BALB/c mouse host, R\I score is the median log2(R/I) value representing abundance of the mutant in recovered pool relat PMID:20543849
- GDB1: null, homozygous diploid, classical genetics, in vitro starvation assay on YNB lacking a carbon source PMID:36840583
- GDE1: null, homozygous diploid, competitive growth, growth in BALB/c mouse host, R\I score is the median log2(R/I) value representing abundance of the mutant in recovered pool relat PMID:20543849
- GDT1: null, homozygous diploid, competitive growth, growth in BALB/c mouse host, R\I score is the median log2(R/I) value representing abundance of the mutant in recovered pool relat PMID:20543849
- GIG1 (Gig1p): null, homozygous diploid, classical genetics, equivalent to wild type in a mouse gut colonization model PMID:37365160
- GIS2: null, homozygous diploid, competitive growth, growth in BALB/c mouse host, R\I score is the median log2(R/I) value representing abundance of the mutant in recovered pool relat PMID:20543849
- GLN3: null, homozygous diploid, competitive growth, growth in BALB/c mouse host, R\I score is the median log2(R/I) value representing abundance of the mutant in recovered pool relat PMID:20543849
- GPD2: null, homozygous diploid, competitive growth, growth in BALB/c mouse host, R\I score is the median log2(R/I) value representing abundance of the mutant in recovered pool relat PMID:20543849
- GRR1: null, homozygous diploid, competitive growth, growth in BALB/c mouse host, R\I score is the median log2(R/I) value representing abundance of the mutant in recovered pool relat PMID:20543849
- GYP1 (Gyp1p): null, homozygous diploid, competitive growth, growth in BALB/c mouse host, R\I score is the median log2(R/I) value representing abundance of the mutant in recovered pool relat PMID:20543849
- HCH1: null, homozygous diploid, competitive growth, growth in BALB/c mouse host, R\I score is the median log2(R/I) value representing abundance of the mutant in recovered pool relat PMID:20543849
- HEX1: null, homozygous diploid, competitive growth, growth in BALB/c mouse host, R\I score is the median log2(R/I) value representing abundance of the mutant in recovered pool relat PMID:20543849
- HGT6: null, homozygous diploid, competitive growth, growth in BALB/c mouse host, R\I score is the median log2(R/I) value representing abundance of the mutant in recovered pool relat PMID:20543849
- HMA1: null, homozygous diploid, competitive growth, growth in BALB/c mouse host, R\I score is the median log2(R/I) value representing abundance of the mutant in recovered pool relat PMID:20543849
- HPD1: null, homozygous diploid, competitive growth, growth in BALB/c mouse host, R\I score is the median log2(R/I) value representing abundance of the mutant in recovered pool relat PMID:20543849
- HQD2: null, homozygous diploid, competitive growth, growth in BALB/c mouse host, R\I score is the median log2(R/I) value representing abundance of the mutant in recovered pool relat PMID:20543849
- HST7: null, homozygous diploid, competitive growth, growth in BALB/c mouse host, R\I score is the median log2(R/I) value representing abundance of the mutant in recovered pool relat PMID:20543849
- HSX11: null, homozygous diploid, competitive growth, growth in BALB/c mouse host, R\I score is the median log2(R/I) value representing abundance of the mutant in recovered pool relat PMID:20543849
- HWP2 (Hwp2p): null, homozygous diploid, competitive growth, growth in BALB/c mouse host, R\I score is the median log2(R/I) value representing abundance of the mutant in recovered pool relat PMID:20543849
- HYR1: null, homozygous diploid, competitive growth, growth in BALB/c mouse host, R\I score is the median log2(R/I) value representing abundance of the mutant in recovered pool relat PMID:20543849
- HYR3: null, homozygous diploid, competitive growth, growth in BALB/c mouse host, R\I score is the median log2(R/I) value representing abundance of the mutant in recovered pool relat PMID:20543849
- HYR4: null, homozygous diploid, competitive growth, growth in BALB/c mouse host, R\I score is the median log2(R/I) value representing abundance of the mutant in recovered pool relat PMID:20543849
- ICE2: null, homozygous diploid, competitive growth, growth in BALB/c mouse host, R\I score is the median log2(R/I) value representing abundance of the mutant in recovered pool relat PMID:20543849
- IFA14: null, homozygous diploid, competitive growth, growth in BALB/c mouse host, R\I score is the median log2(R/I) value representing abundance of the mutant in recovered pool relat PMID:20543849
- IFA21 (Ifa21p): null, homozygous diploid, competitive growth, growth in BALB/c mouse host, R\I score is the median log2(R/I) value representing abundance of the mutant in recovered pool relat PMID:20543849
- IFD3: null, homozygous diploid, competitive growth, growth in BALB/c mouse host, R\I score is the median log2(R/I) value representing abundance of the mutant in recovered pool relat PMID:20543849
- IFD6: null, homozygous diploid, competitive growth, growth in BALB/c mouse host, R\I score is the median log2(R/I) value representing abundance of the mutant in recovered pool relat PMID:20543849
- IFF11: null, homozygous diploid, competitive growth, growth in BALB/c mouse host, R\I score is the median log2(R/I) value representing abundance of the mutant in recovered pool relat PMID:20543849
- IFF4: null, homozygous diploid, competitive growth, growth in BALB/c mouse host, R\I score is the median log2(R/I) value representing abundance of the mutant in recovered pool relat PMID:20543849
- IFF6: null, homozygous diploid, competitive growth, growth in BALB/c mouse host, R\I score is the median log2(R/I) value representing abundance of the mutant in recovered pool relat PMID:20543849
- IFF8: null, homozygous diploid, competitive growth, growth in BALB/c mouse host, R\I score is the median log2(R/I) value representing abundance of the mutant in recovered pool relat PMID:20543849
- IHD1: null, homozygous diploid, competitive growth, growth in BALB/c mouse host, R\I score is the median log2(R/I) value representing abundance of the mutant in recovered pool relat PMID:20543849
- IRF1: null, homozygous diploid, competitive growth, growth in BALB/c mouse host, R\I score is the median log2(R/I) value representing abundance of the mutant in recovered pool relat PMID:20543849
- JEM1: null, homozygous diploid, competitive growth, growth in BALB/c mouse host, R\I score is the median log2(R/I) value representing abundance of the mutant in recovered pool relat PMID:20543849
- KAR3 (Kar3p): null, homozygous diploid, competitive growth, growth in BALB/c mouse host, R\I score is the median log2(R/I) value representing abundance of the mutant in recovered pool relat PMID:20543849
- KAR4: null, homozygous diploid, competitive growth, growth in BALB/c mouse host, R\I score is the median log2(R/I) value representing abundance of the mutant in recovered pool relat PMID:20543849
- KEX1: null, homozygous diploid, competitive growth, growth in BALB/c mouse host, R\I score is the median log2(R/I) value representing abundance of the mutant in recovered pool relat PMID:20543849
- KIN2: null, homozygous diploid, competitive growth, growth in BALB/c mouse host, R\I score is the median log2(R/I) value representing abundance of the mutant in recovered pool relat PMID:20543849
- KIP2: null, homozygous diploid, competitive growth, growth in BALB/c mouse host, R\I score is the median log2(R/I) value representing abundance of the mutant in recovered pool relat PMID:20543849
- KIP3: null, homozygous diploid, competitive growth, growth in BALB/c mouse host, R\I score is the median log2(R/I) value representing abundance of the mutant in recovered pool relat PMID:20543849
- KRE62: null, homozygous diploid, competitive growth, growth in BALB/c mouse host, R\I score is the median log2(R/I) value representing abundance of the mutant in recovered pool relat PMID:20543849
- KTR4: null, homozygous diploid, competitive growth, growth in BALB/c mouse host, R\I score is the median log2(R/I) value representing abundance of the mutant in recovered pool relat PMID:20543849
- LIP1: null, homozygous diploid, competitive growth, growth in BALB/c mouse host, R\I score is the median log2(R/I) value representing abundance of the mutant in recovered pool relat PMID:20543849
- LIP10: null, homozygous diploid, competitive growth, growth in BALB/c mouse host, R\I score is the median log2(R/I) value representing abundance of the mutant in recovered pool relat PMID:20543849
- LIP2: null, homozygous diploid, competitive growth, growth in BALB/c mouse host, R\I score is the median log2(R/I) value representing abundance of the mutant in recovered pool relat PMID:20543849
- LIP3: null, homozygous diploid, competitive growth, growth in BALB/c mouse host, R\I score is the median log2(R/I) value representing abundance of the mutant in recovered pool relat PMID:20543849
- LIP4: null, homozygous diploid, competitive growth, growth in BALB/c mouse host, R\I score is the median log2(R/I) value representing abundance of the mutant in recovered pool relat PMID:20543849
- LIP6: null, homozygous diploid, competitive growth, growth in BALB/c mouse host, R\I score is the median log2(R/I) value representing abundance of the mutant in recovered pool relat PMID:20543849
- LIP7: null, homozygous diploid, competitive growth, growth in BALB/c mouse host, R\I score is the median log2(R/I) value representing abundance of the mutant in recovered pool relat PMID:20543849
- LIP8: null, homozygous diploid, competitive growth, growth in BALB/c mouse host, R\I score is the median log2(R/I) value representing abundance of the mutant in recovered pool relat PMID:20543849
- LRO1 (phospholipid:diacylglycerol acyltransferase): null, homozygous diploid, competitive growth, growth in BALB/c mouse host, R\I score is the median log2(R/I) value representing abundance of the mutant in recovered pool relat PMID:20543849
- LSC2 (succinate--CoA ligase (GDP-forming) subunit beta): null, homozygous diploid, competitive growth, growth in BALB/c mouse host, R\I score is the median log2(R/I) value representing abundance of the mutant in recovered pool relat PMID:20543849
- MAL2 (oligo-1,6-glucosidase IMA1): null, homozygous diploid, competitive growth, growth in BALB/c mouse host, R\I score is the median log2(R/I) value representing abundance of the mutant in recovered pool relat PMID:20543849
- MBP1 (transcription factor): null, homozygous diploid, competitive growth, growth in BALB/c mouse host, R\I score is the median log2(R/I) value representing abundance of the mutant in recovered pool relat PMID:20543849
- MDJ2 (Mdj2p): null, homozygous diploid, competitive growth, growth in BALB/c mouse host, R\I score is the median log2(R/I) value representing abundance of the mutant in recovered pool relat PMID:20543849
- MEC3: null, homozygous diploid, competitive growth, growth in BALB/c mouse host, R\I score is the median log2(R/I) value representing abundance of the mutant in recovered pool relat PMID:20543849
- MIG2: null, homozygous diploid, competitive growth, growth in BALB/c mouse host, R\I score is the median log2(R/I) value representing abundance of the mutant in recovered pool relat PMID:20543849
- MKC1: null, homozygous diploid, competitive growth, growth in BALB/c mouse host, R\I score is the median log2(R/I) value representing abundance of the mutant in recovered pool relat PMID:20543849
- MMS2: null, homozygous diploid, competitive growth, growth in BALB/c mouse host, R\I score is the median log2(R/I) value representing abundance of the mutant in recovered pool relat PMID:20543849
- MMS21: null, homozygous diploid, competitive growth, growth in BALB/c mouse host, R\I score is the median log2(R/I) value representing abundance of the mutant in recovered pool relat PMID:20543849
- MNN13: null, homozygous diploid, competitive growth, growth in BALB/c mouse host, R\I score is the median log2(R/I) value representing abundance of the mutant in recovered pool relat PMID:20543849
- MNN14: null, homozygous diploid, competitive growth, growth in BALB/c mouse host, R\I score is the median log2(R/I) value representing abundance of the mutant in recovered pool relat PMID:20543849
- MNN22: null, homozygous diploid, competitive growth, growth in BALB/c mouse host, R\I score is the median log2(R/I) value representing abundance of the mutant in recovered pool relat PMID:20543849
- MNN47: null, homozygous diploid, competitive growth, growth in BALB/c mouse host, R\I score is the median log2(R/I) value representing abundance of the mutant in recovered pool relat PMID:20543849
- MNS1: null, homozygous diploid, competitive growth, growth in BALB/c mouse host, R\I score is the median log2(R/I) value representing abundance of the mutant in recovered pool relat PMID:20543849
- MNT1: null, homozygous diploid, competitive growth, growth in BALB/c mouse host, R\I score is the median log2(R/I) value representing abundance of the mutant in recovered pool relat PMID:20543849
- MNT4: null, homozygous diploid, competitive growth, growth in BALB/c mouse host, R\I score is the median log2(R/I) value representing abundance of the mutant in recovered pool relat PMID:20543849
- MRR2: null, homozygous diploid, competitive growth, growth in BALB/c mouse host, R\I score is the median log2(R/I) value representing abundance of the mutant in recovered pool relat PMID:20543849
- MTG2 (putative GTPase): null, homozygous diploid, competitive growth, growth in BALB/c mouse host, R\I score is the median log2(R/I) value representing abundance of the mutant in recovered pool relat PMID:20543849
- MUC1: null, homozygous diploid, competitive growth, growth in BALB/c mouse host, R\I score is the median log2(R/I) value representing abundance of the mutant in recovered pool relat PMID:20543849
- NAG1: null, homozygous diploid, competitive growth, growth in BALB/c mouse host, R\I score is the median log2(R/I) value representing abundance of the mutant in recovered pool relat PMID:20543849
- NGS1: null, homozygous diploid, competitive growth, growth in BALB/c mouse host, R\I score is the median log2(R/I) value representing abundance of the mutant in recovered pool relat PMID:20543849
- NIK1: null, homozygous diploid, competitive growth, growth in BALB/c mouse host, R\I score is the median log2(R/I) value representing abundance of the mutant in recovered pool relat PMID:20543849
- NPR1 (serine/threonine protein kinase): null, homozygous diploid, competitive growth, growth in BALB/c mouse host, R\I score is the median log2(R/I) value representing abundance of the mutant in recovered pool relat PMID:20543849
- NUO2: null, homozygous diploid, competitive growth, growth in BALB/c mouse host, R\I score is the median log2(R/I) value representing abundance of the mutant in recovered pool relat PMID:20543849
- OCA6: null, homozygous diploid, competitive growth, growth in BALB/c mouse host, R\I score is the median log2(R/I) value representing abundance of the mutant in recovered pool relat PMID:20543849
- OCH1: null, homozygous diploid, competitive growth, growth in BALB/c mouse host, R\I score is the median log2(R/I) value representing abundance of the mutant in recovered pool relat PMID:20543849
- OFI1: null, homozygous diploid, competitive growth, growth in BALB/c mouse host, R\I score is the median log2(R/I) value representing abundance of the mutant in recovered pool relat PMID:20543849
- OP4: null, homozygous diploid, competitive growth, growth in BALB/c mouse host, R\I score is the median log2(R/I) value representing abundance of the mutant in recovered pool relat PMID:20543849
- OPT4: null, homozygous diploid, competitive growth, growth in BALB/c mouse host, R\I score is the median log2(R/I) value representing abundance of the mutant in recovered pool relat PMID:20543849
- OPT6: null, homozygous diploid, competitive growth, growth in BALB/c mouse host, R\I score is the median log2(R/I) value representing abundance of the mutant in recovered pool relat PMID:20543849
- OPT7: null, homozygous diploid, competitive growth, growth in BALB/c mouse host, R\I score is the median log2(R/I) value representing abundance of the mutant in recovered pool relat PMID:20543849
- OSH3: null, homozygous diploid, competitive growth, growth in BALB/c mouse host, R\I score is the median log2(R/I) value representing abundance of the mutant in recovered pool relat PMID:20543849
- PCL2: null, homozygous diploid, competitive growth, growth in BALB/c mouse host, R\I score is the median log2(R/I) value representing abundance of the mutant in recovered pool relat PMID:20543849
- PCL5 (Pcl5p): null, homozygous diploid, competitive growth, growth in BALB/c mouse host, R\I score is the median log2(R/I) value representing abundance of the mutant in recovered pool relat PMID:20543849
- PDK2: null, homozygous diploid, competitive growth, growth in BALB/c mouse host, R\I score is the median log2(R/I) value representing abundance of the mutant in recovered pool relat PMID:20543849
- PEP8: null, homozygous diploid, competitive growth, growth in BALB/c mouse host, R\I score is the median log2(R/I) value representing abundance of the mutant in recovered pool relat PMID:20543849
